vesicle cytoskeletal trafficking
Dictyostelium discoideum, Gene Ontology annotations

The directed movement of a vesicle along a cytoskeletal fiber such as a microtubule or and actin filament, mediated by motor proteins.

Identifier: GO:0099518
Synonyms: cytoskeletal fiber-based vesicle localization; vesicle cytoskeletal transport
Parent terms: is a cytoskeleton-dependent intracellular transport; is a establishment of vesicle localization
Child terms with annotated genes: vesicle transport along microtubule (6)
Aspect: biological process
Evidence codes: IBA biological aspect of ancestor

Genes annotated directly (1):
- DDB_G0268116 (hypothetical protein): involved in, IBA

Further genes annotated to more specific terms (6):
- hd (Huntingtin family protein)
- dhcA (cytoplasmic dynein heavy chain)
- dicA (cytoplasmic dynein intermediate chain)
- kif1 (kinesin family member 1)
- nudE (Lis-interacting protein)
- racC (Rho GTPase)
